Organism: Homo sapiens
Source: ChEA3 tissue library, other lower GI
Content: genes co-expressed with the factor in samples of this tissue

Co-expressed genes (300):
GABPA, TRAPPC13, ZDHHC17, ZBTB33, TAF5, GNPDA2, DCUN1D1, RPE, LRRC40, ZNF24, CHIC1, RNF138, MANEA, CCNJ, RCHY1, ZBTB41, SMARCAD1, ZNF92, PTAR1, DNAJB14, UBA6, FAR1, FBXO3, ZBTB11, IMPACT,
RMP64, CMTR2, FMR1, ZNF354C, SLC25A36, TRUB1, CASD1, TRIM23, YOD1, TAS2R20, SIRT1, CRBN, FGFR1OP2, FAM76B, SLC25A46, ZNF17, LEMD3, MAP3K2, G2E3, HAUS6, RCOR3, MARCHF7, ZBTB6, CPNE3, MINDY3,
AGL, ELMOD2, TIGD7, CARNMT1, ZBTB26, PAXBP1, UBA5, MBTD1, RBM27, BIRC2, SLC25A40, PPP4R3B, BCLAF1, GTF2A1, ZNF654, CAPN7, ZFP1, NUP54, FBXO11, ZNF770, SMC6, CGGBP1, PPM1A, SMARCA5, FPGT,
NEDD1, MTX3, ZNF12, ASF1A, YTHDC2, RBM26, LTN1, SNX14, NXT2, WDR36, MIER3, SMIM13, FAM8A1, APPL1, RNF139, MSL2, CPSF6, ETAA1, SLC30A9, PDIK1L, TAF1A, C2CD5, DCAF17, SMAD4, TENT2,
CCNC, SLC35A5, ZNF780B, INTS2, ABCA11P, NFYB, TAS2R14, STXBP3, STAM2, ZNF146, DCLRE1A, KLHL28, AGPS, TMEM168, CBR4, ANKRD13C, DCUN1D4, MYSM1, UHMK1, TMEM106B, RBAK, LIN9, ATG4C, ZNF180, CNOT6,
RANBP6, BMI1, TTC14, INTS6L, ABHD13, ZFP28, NAA30, ATF2, SOCS4, PCMTD1, PPP4R1L, G3BP1, FBXO30, TMX3, LYSMD3, ALG10B, FBXL3, USPL1, TBCEL, POT1, POLI, FASTKD2, BBS10, PPP1CB, SCOC,
EFCAB7, ZBTB44, EXOC5, HCFC2, RB1, RPRD1A, ALG6, EPM2AIP1, MAP3K7, PRPF39, ZNF107, ZNF721, CHUK, ZBTB1, CEP85L, DCK, PRDM10, FRS2, TASOR, CHML, ZNF441, MIER1, HLTF, YES1, MIS12,
SRSF10, ZHX1, ZMYM1, TIA1, PNRC2, MFAP3, GUF1, SCYL2, TADA1, SPAST, ZNF25, ZNF112, BRWD3, ZNF655, SAMTOR, FEM1C, IQCB1, ZNF33A, HS2ST1, MIB1, AC008914.1, DDX6, IPO11, CLK4, NHLRC2,
TUBE1, OSBPL8, GXYLT1, XPO1, ATAD1, TWF1, NRAS, PPP2R2A, TRAPPC6B, GOPC, LAMTOR3, STAG2, SYNCRIP, PRKD3, CBFB, UBE3A, PURB, IGIP, LANCL1, OSBPL11, GPR180, GTF2H2C_2, ZNF326, TRMT1L, SLC10A5,
ZNF624, TBC1D23, RBM45, RCBTB2, ZXDB, ABHD10, SRP9, NMD3, DPP8, NUFIP2, LZTFL1, ZNF420, PTBP3, UBE2D3, PAX6, ERGIC2, PLEKHF2, ETNK1, MFN1, GPBP1, VPS54, BNIP2, ARMC1, ZNF300, TMEM167A,
TMEM184C, UBA3, TLK1, SNX13, FASTKD3, SOS1, TLCD4-RWDD3, ZNF781, USP1, MBLAC2, ZNF711, NUDT12, ZNF117, LARP4, POLR2B, BROX, MARCHF5, IPO7, RWDD4, CEPT1, NUDT21, TMEM123, FHIP2A, ZNF184, TOP2B,
DIS3, HECTD2, TBC1D15, FAM13B, DIMT1, ERI1, CH17-258A22.4, LIG4, KCTD9, BORA, ZNF510, TTC33, COPS2, HSPA13, ABCE1, RBBP9, TRIM33, LNPEP, PHF6, RAB11FIP2, WDR26, CNOT7, HNRNPU, FUBP1, FNBP1L

Transcription factor: ZNF181 (zinc finger protein 181)
